Transcription factor: ATF1 (activating transcription factor 1)
Species: Homo sapiens
Database: ChEA3, ReMap ChIP-seq library
Content: genes near the strongest ChIP-seq peaks of the factor, merged over experiments

Putative targets (1452):
FOSB, ERCC1, PRDX2, RNASEH2A, H4C2, SSC5D, MIDN, PDE4A, NAT14, H3C2, ATF1, CIRBP, ATP5F1D, CDC37, PPM1N, MIR6088, H2AC4, ZFP36, MIR4530, H4C1, CIRBP-AS1, JUNB, PER1, H3C1, ISG15,
PLEKHG2, ZNF628, HES4, VAMP2, CBARP, MIR5188, TBC1D17, FAM174C, RTN2, H4C12, MIR1181, UBC, PNKP, FTL, AKT1S1, SIRT7, H1-1, PCYT2, SNORD118, MED29, H2BC15, PAF1, H2AC15, MAFG, MILIP,
H4C11, MIR5684, TBL3, UBE2M, CHMP2A, MZF1-AS1, LINC01977, TMEM107, H3C4, HEXIM1, H2AC7, NPB, H2BC7, GLI1, ZNF581, ZNF580, H4C5, KLF16, WDR18, CCDC106, ESYT1, ZC3H10, AGPAT1, INHBE, RNF5,
GRIN3B, RNF151, NAPSA, MRPL24, MIR6721, HEXIM2, FOSL1, SNORA78, SNHG9, RPS2, NOXO1, GFER, MZF1, MIR6833, IZUMO1, TRIB3, DBP, PTOV1-AS2, MIR6807, RPL41, EGFL8, H2BC14, PRCC, H2AC14, ISG20L2,
SCRT1, ZNHIT2, PRKCZ-AS1, APOC1, SYNGR3, H4C4, METTL25B, TMEM259, RNU6-2, RPL13A, RNU6-927P, SERTAD3, FLT3LG, VASP, SNORA64, PEX12, AP2B1, EEF1AKMT3, AGER, CYP27B1, MAST1, RASIP1, METTL1, SNORA10, MRPL49,
HNRNPL, MIR6883, SNORD32A, ERF, ALYREF, FAAP20, DALRD3, FAU, RTBDN, PBX2, GYS1, CA11, MIR191, SNORD33, SNORD7, DGAT1, H3C10, NDUFAF3, RUVBL2, H2BC3, PPT2-EGFL8, MIR425, SNORD34, APOE, SNORD35A,
ANAPC11, TM7SF2, RPL18, PPT2, SPHK2, ANO8, GTPBP3, MIR4749, PRRT1, CBX8, GSDMD, REXO1, GPSM3, MIR4999, H2AC13, TRIM28, CCDC9, SNHG30, RAB11B, AGRN, CNN2, H2BC13, ANGPTL4, PPP1R15A, BACC1,
H3C3, RN7SL525P, CDK4, STX5, NDUFB10, RAB11B-AS1, MARCHF9, PTOV1-AS1, SERTAD1, KAT8, ZNF213-AS1, RNASEK-C17orf49, CCDC85B, ISOC2, NDOR1, TMEM203, RPL23, GSK3A, RNASEK, SNORA21, IMPDH2, ALOX12-AS1, CBX4, PERM1, BCKDK,
TPRN, SNORA21B, CIC, BHLHE40-AS1, PTOV1, BAX, MIR195, SPMAP1, MIR497, RN7SKP175, EFNA2, FIBP, ABHD17A, ZC3H3, TXNDC2, FUT1, ZNF672, FGF21, RPS11, MIR4750, ZNF784, BORCS6, RPL3L, H2BC8, BHLHE40,
MIR497HG, HMBS, CLCN6, GUK1, PLEKHA4, H2AC8, PIH1D1, ABHD8, PPP1R3E, BCL2L2-PABPN1, ALDH16A1, DDA1, SACK1E, TOMM40, ID3, ZNF213, H2AX, MTHFR, BTG2-DT, MXI1, BTG2, PPP1R35, RNU6-118P, SNORD35B, HOMEZ,
WDR74, RNU2-2, WDR81, UBE2S, BCL2L2, NXF1, MIR22HG, PLCD3, CNN1, MFRP, PIDD1, RPLP2, SNHG15, MROH6, LINC01962, C11orf68, SHISA7, U2AF2, MIR3189, MIR6751, RBM42, DRAP1, IFRD2, ARID3A, RNA5SP478,
MIR4738, C1QTNF5, UNK, PYCR1, PRICKLE3, RPS9, MIR22, H2BC4, H2AC6, EIF1, PIGU, TP53INP2, ZBTB45, PIM1, MRPL55, KCNC3, SNORA9, ACBD4, GJC2, BCL6B, NAA80, HYAL3, TSFM, SNORA52, CCNL2,
ECSIT, ABCA7, GDF15, LINC01353, IBA57, LRCH4, MIR6848, IBA57-DT, AURKAIP1, LINC00656, PIEZO1, HSP90AB1, RNF208, C1orf35, H3-3B, TMEM198, DNAH17, CHPF, PRR3, KISS1R, RPS15, GNL1, EML3, ROM1, ABHD16A,
FBXO24, MIR6794, PHF1, DDAH2, H2BC6, ETV2, FKBPL, MIR150, VKORC1, H4C9, RNF26, B3GAT3, TXN2, PRX, BTN3A2, AMN1, LINC01431, ZCWPW1, LY6G6C, GPAA1, ZNF77, TLCD2, DUSP1, RNU1-108P, LY6G6F,
APC2, HOOK2, TNFAIP1, PCOLCE, IFT20, INAFM1, MPIG6B, H2BC12, MEPCE, MIR6847, MIR4646, MIR5093, NRSN2-AS1, C2CD2L, CYSRT1, EXOSC4, H2AC12, DLGAP1-AS2, SSNA1, MPV17L2, ANAPC2, ADAMTS14, LY6G6E, LY6G6D, PCOLCE-AS1,
PLEKHN1, MIR23A, MATCAP1, MIR3143, MIR27A, EIF4A1, THOC6, CUTA, HCFC1R1, CLDN6, H2AC16, MIR24-2, SYVN1, VPS11, HDGF, TSEN34, TNFRSF12A, RAB3A, MBOAT7, GZF1, SNORD3J, ZNF653, SYT5, LRRC25, CYC1,
H2AC11, SH3BP5L, PPP1R14B, CTDNEP1, XXYLT1-AS2, SNORA48, VAPA, GNB1, LINC01970, MALAT1, ATF6B, RN7SL36P, ZNF48, MAD2L1BP, PEX11G, H2BC11, NSMF, NRSN2, MIR3124, ELP5, SKI, SYP-AS1, SYNGAP1, GTPBP2, SLC52A2,
RN7SL833P, FNDC10, DNASE2, MIR6727, ACAP3, RNA5SP392, PUSL1, NR1H2, NAPRT, H1-5, R3HDM4, CCM2, MYL11, PLCB3, ZNF79, C6orf47-AS1, WDR6, SNORD10, MYO1G, VTRNA1-1, MYADML2, RNF224, FKBP2, CATSPERQ, LSMEM2,
BAG6, MTA2, C6orf47, APOM, TBC1D10B, CCDC9B, KANK3, VTRNA1-2, MYL6B, POLD1, SNORA67, RN7SL657P, SYP, MAMSTR, SAXO5, SPACA4, ENSA, PNPLA2, JOSD1, PLP2, SLC17A7, CLDN9, EXOC3L1, PFKFB2, RINL,
CSNK1D, INTS11, MOSPD3, MIR6514, CPTP, TULP2, SLC25A22, MFSD12, SDF2L1, TNNI3, CLIC1, CD68, TCF3, HMG20B, HNRNPF, TAS1R3, MIR6872, KCNH2, MSH5, PITHD1, INHBC, CSNK2B, KLHL17, ZNF598, GTPBP1,
ELOA-AS1, TMEM223, MSH5-SAPCD1, ARMC5, C1orf116, WDR46, MIR3132, NR4A2, NPW, PFDN6, MIR6834, TLCD1, NOS3, GALK1, MIR301B, MARS1, TMEM184A, KLF1, MIR130B, GCDH, TNFSF9, BTN2A2, PANO1, GPANK1, SLFN14,
CDT1, FMC1-LUC7L2, E2F4, ID1, NFE2, MIR4647, COPZ1, RNU6-560P, FZR1, LUC7L2, H1-2, ECH1, MIB2, MRPL20, NOC2L, HAUS5, H2BC5, MIR6873, ACTB, NEK8, RPS7, CCDC88B, ZNF358, PSMG3-AS1, DNAAF3,
SPG7, NUCB1, HOXB8, UBAC1, ANKRD11, AGAP2, AURKB, FSCN1, LAPTM5, LYPLA2, SNORA70, RAD23A, MIR6808, RNU1-52P, MXRA8, GLB1L, STK16, NXT1, BCAT2, SLC29A1, MAF1, SAP25, H3C6, ZNRD2, ZNRD2-DT,
MIR7155, FMC1, NANOS3, RNU6-317P, WIPI1, GTF3C2, PSMG3, RGL2, HYAL1, ZNF627, GABARAP, INAFM2, MIR6748, ELOF1, RNU7-107P, ZNF184, CTSW, MPDU1, MAST3, DENND4A, TRIM7, H3C11, SNORD4B, IL12RB1, TUT1,
SKIC2, NELFE, SLC6A19, TONSL, AP1S1, SLC34A3, HES3, SNORD42A, MIR3193, ZFTRAF1, HOXB6, HOXB3, HYAL2, NRARP, MIR4727, TUBA4B, CATSPERH, SEMA6B, MDP1, RNVU1-34, VPS51, TMEM179B, LY6G5C, MIR3620, PABPN1,
SNORD22, KIFC2, SNORD4A, FAM89B, MIR7114, CALR, TRAF4, SLC35B2, CHMP4A, FGD6, CWC25, PRSS8, H1-4, TUSC2, FCGRT, ARHGDIA, MIR4653, GALE, H4C13, LSM2, HSPA1A, MIR6515, VEZT, DLGAP1-AS1, HSPA1L,
PRSS53, RPS21, HNRNPA1, CREB3L2, LY6G5B, CDKN2D, MIR3137, CLCN3, NEK1, MAPKAPK3, CBX5, TLE2, MIR661, COX6B1, RPUSD2, GIPC3, PHF23, SNORD30, MIR4754, TRIM69, AKR1D1, SEMA3B, GPX4, LTBP3, DVL1,
PA2G4, SEMA3B-AS1, RPS5, B2M, WHR1, CISH, FBXL6, DOHH, ZMYND8, DDX39A, SNORD42B, SLC10A3, PEAR1, GNB2, UBL4A, FDXR, PATL2, FARSA, LASP1, LINC00870, SENP3-EIF4A1, EIF2B4, SNX17, ZNF23, PDLIM7,
CCDC116, NOL3, RPL27, MIR1236, H1-6, HOXB9, HSPA1B, LUADT1, SCARB1, C3orf18, METRN, GPR137, DXO, C10orf95, CUEDC2, SNORD28, MEF2D, R3HDM2, RSPH9, SCYL1, ANTKMT, ZNF487, TRMT112, PRDX5, RNU6-194P,
MDS2, POLR2E, GPR153, FARSA-AS1, ATXN7L3, VTRNA1-3, PHGR1, HYOU1, SENP3, SNORD27, MYMX, PPFIA3, RPL23A, H4C3, MIR146B, C19orf73, TRMT10C, SYCE2, RN7SL219P, POLDIP2, VMA12, TNNT1, MIR5695, VGF, SNORD26,
KRI1, BBC3, TAFAZZIN, C10orf95-AS1, NEDD8, NEDD8-MDP1, GMPR2, SRRD, SNORD25, SCAMP4, ARHGAP45, HPS4, LINC00324, JSRP1, EHBP1L1, MIR190B, MIR4420, ADAT3, CD7, RPL8, OAZ1, SNHG1, PRMT1, RASSF1-AS1, SLC68A1,
ZNF837, DNASE1L1, MIR6850, CCDC32, SLC3A2, NTMT1, GADD45A, ASIC4, MIR7974, CLDN7, YDJC, PEAK3, ZNF593, B3GALT4, RNU6-950P, RPS16, TYK2, SNORA65, HEMK1, PTP4A2, LINC00880, C12orf57, HAGHL, CCDC78, RNU7-1,
C1orf232, ABCF1, GADD45GIP1, ICMT-DT, TPM3, ZNF692, PKN1, LINC01816, DPAGT1, RPL12, SERPINB6, LRSAM1, TRAPPC10, TJP3, SUPT5H, ZNF205, MRPL4, ICMT, ZNF547, TRAPPC2B, MYL6, RAB11FIP1, RAB34, USP2, KIFC1,
PIM2, NFKBIB, ALOX12, USP2-AS1, SRA1, VEGFB, PTPN6, MIR6798, MIR6782, TONSL-AS1, ELMO3, SIRT2, ENTPD8, UBA52, DVL2, WDR97, CRACR2B, IFITM3, VPS18, HOXB-AS4, MCOLN1, RNU6-1283P, SECISBP2, S100P, FOXO3,
SEPTIN1, LAGE3, TLE6, RN7SL519P, SNHG32, RN7SL697P, RBCK1, LINC01011, NQO2, ZNF304, IFI35, PLEC, MAGIX, DBN1, SHARPIN, TINF2, SSU72, BSG, CASS4, RPS6KB2, U2AF1L4, E4F1, KMT5C, PSENEN, SHC1,
RPL10, SNORD48, MIR148B, TAF10, CKS1B, IGFLR1, ZMAT2, WBP2, TRMT2A, GPR108, CTXN1, ZFPL1, YWHAG, PPIL2, RPS6KB2-AS1, PTPRCAP, CEND1, P2RX6, OPA3, GPR4, LINC01273, CDCA5, MIR6832, RHOG, CSTF1,
TRIP10, MIR6893, LEPROTL1, ZFAND2A, AURKA, RN7SL744P, HSF4, ST3GAL2, JARID2-AS1, PFAS, CTC1, MIR6791, FBXL16, PSD, RTN4, IRF3, TMEM150B, MIR4723, LIN7B, MIR6805, ORAI3, DUSP10, MRPL34, SLC35E1, NFKBIE,
TMPRSS12, ZNF34, RASSF1, LINC01993, RNU6-384P, CEBPB, SETD1A, MIR4258, CORO1B, DIPK1B, SLC35A2, HLA-DMA, BRD2, ZMYND10-AS1, ZFYVE28, BCL2L12, FOXH1, C5AR1, TLE5, UBE2I, RNU6-487P, ATP6V0C, TMEM230, H2AC17, CFAP99,
PIP5K1C, TUBA4A, H3C12, H2BC17, RCE1, MIR6831, DNAJC4, SECTM1, PGP, DDN, RPL28, FAM110D, DNAJB2, KXD1, MIR328, DDN-AS1, SLC25A37, TOB2, ZNF865, AP5S1, CEBPB-AS1, CD74, LRRC14, SLC35A4, RECQL4,
MIR3175, RNF187, PPP1R16A, TRDMT1, RANBP1, LINC02481, GANAB, OGDH, SNORD52, RNF225, BICDL2, JARID2, APBB3, P4HB, TMEM97, MICOS13, TMEM238, SESN2, PRKAG1, FBXL15, IRF2BP2, CDHR2, LIN37, BAD, CXXC5-AS1,
TMEM134, KLF6, TPP1, ZNF843, TSPAN31, MRFAP1L1, AUP1, HSD11B1L, AGPAT2, NEAT1, MIR4492, SPATA2L, ZNF517, HOXB5, LINGO3, TMUB2, MIR5189, HTRA2, LINC02525, UNC13A, TEX14, APRT, RNF44, MSRB1, SMAD3,
SLC43A3, ASB16-AS1, CRABP2, MINCR, EDF1, TNXB, KCNN1, RAD51C, STXBP2, TNFSF13, KLHDC4, HES7, SNAPC2, PRRC2A, SNORA38, TAPBP, HAPSTR1, SOX15, MIF4GD, MIR6816, VAMP5, KDM5B, TGFB1I1, ZNF217, RNU2-23P,
PYGO2, MIR3153, BRICD5, TIMM17B, PQBP1, IER2, PCAT6, STX10, KLK2, ATP5IF1, BTN3A1, ESRRA, CHD2, GZMM, GIGYF1, HINT3, RNASEH1, ACSL1, OPLAH, CABP4, CHIT1, MIR200CHG, ADAMTSL5, AIF1L, GPR152,
VPS52, RNASEH1-DT, LRRC71, MIR5088, STAT5A, TFIP11, EXOC3L4, RPS18, TUBB4A, LTBP4, STIM1, TLCD3B, LPAR5, MIR200C, DCTN4, FEM1A, THAP7, LINC02212, CKS2, CCRL2, MIR196A1, ZNF513, MIR1286, VPS9D1-AS1, LINC02569,
KMT2B, FOS, MIR141, PPAN-P2RY11, PPAN, VPS37B, TOR4A, MIR4687, MLLT11, DAND5, MIR6726, UPK2, CXXC5, THAP7-AS1, COLEC11, ZNF548, KDM6B, GPR84, RNU4-1, RNU4-2, EFEMP2, TBXA2R, GCHFR, RUNDC1, C1orf167,
PTGES3L-AARSD1, NDUFA7, MYO1D, DDIT4-AS1, PCP2, CD55, SLC33A2, PTGES3L, RN7SL395P, DHRS1, C9orf50, NOP9, BCL9L, SNORA77B, ATRIP, DOK1, DQX1, TRPT1, FBXO31, TSSK4, ANGPTL6, H4C8, MCAM, CACTIN-AS1, GPT,
ITGB1-DT, LINC02560, RPS28, LINC01730, SLC16A5, RPS3, LINC01814, NUDT22, RNU6-9, BRMS1, HMGN1, RMDN3, SLC2A4, MIR181C, PCBP1-AS1, MED16, CABLES2, NUDT18, SLBP, KLHL6-AS1, HOXB7, RNU6-543P, TMEM151B, MIR181D, FKBP5,
RRP1, SNORD105, FAM131A, ATP5PD, CSNK1G2, DISP2, LRFN4, C3, ARVCF, SARAF, BRWD1, RNU7-26P, CATSPERZ, ZNF668, ZNF646, CNKSR1, ANKZF1, SNORD15A, TANGO2, GOLGA2, ATG9A, SARM1, MLXIP, ZDHHC8, DDIT4,
PIP5KL1, GRIN2C, CACYBP, TCAP, ZMYND10, ZNF584, MRPL58, TRADD, RHOH, UBTF, VARS1, TPI1, SWI5, RPL24, B4GAT1, SMARCD2, MIR6737, ZNF696, ADGRE5, CREB3L4, SIRT4, EPB41, ZBTB11, DNAJB12, ILK,
MIR1238, RNA5SP468, DOK3, ALDOA, COPS6, ACOX3, ZDHHC7, EXOSC9, RRP8, CDC42SE1, SLC39A1, RN7SL811P, ZNF3, PRR14, RN7SL174P, RNU7-140P, ZNF526, EIF4EBP3, TMEM190, PET100, GABPB2, INTS5, FBXL8, PPP1CA, BRWD1-AS1,
XAB2, RNA5SP450, FIMP1, DOC2A, GCAT, DEDD2, ZNF576, MAP1LC3B, VPS28, IRGQ, SLC7A4, PNMT, SCARNA12, TGFBR3L, LINC01220, DUS3L, BECN1, KLHL6, CD151, KRABD3, PBXIP1, RN7SL684P, LINC02288, TMEM273, SRRM5,
IFITM1, SNORA17A, EIF5A, SEBOX, SMAD7, TUBB4B, ICAM1, GPR32, ESS2, GLI4, PCNP, TRAPPC6A, BIN3, RNF181, TMC4, KDM8, NFKB2, TIMM44, FBXL19, FIZ1, CALML6, FLAD1, TEKTIP1, FBXL19-AS1, IL11RA,
RN7SL573P, MIR126, USP5, LINC01485, CDCA3, HM13-AS1, TAP1, BLOC1S3, BTN2A1, ZBTB11-AS1, SNHG7, SKIDA1, CIZ1, ZBTB22, BLOC1S4, SNORD105B, MIR324, EMD, MLLT10, CBFA2T3, ATG4D, MIR649, DNM1, ATP5ME, RN7SL566P,
ADSS1, CYB561D2, UNC13D, ACRBP, BRWD1-AS2, NPRL2, CIAO3, CCDC51, MIR223, LOXL3, TRMT44, KLK3, EPHA2, TMA7, BLVRB, SNHG10, RAP1GAP, FBRS, ESYT2, MTFP1, GGA3, STON2, CRTC2, DPM2, LILRB3,
LINC00677, DNASE1L2, CCER2, ANKRD9, KCNK4, GREP1, TNK2, MIR25, TNK2-AS1, IFI30, PLXNA3, SCARNA13, JTB, CPEB4, GLRX5, RAB8B, MIR93, IL11, SP6, LINC02255, GATAD2A, TNFRSF10B, MIR106B, PDXP, MRPS7,
LRRC23, SNORD15B, DNAJC8, USP48, MYL5, LTB4R2, RNF215, RHPN1, PSMB8, RUNDC3A, SPTBN4, BAHCC1, MIR6787, ZBTB38, LAMA5, NDUFV1, CSRNP1, NDUFV1-DT, HIRA, CDR2L, BYSL, MED20, C22orf39, DLG4, TNFAIP2,
HOXB4, TLE3, RMND5B, RNU6-307P, WEE1, ZFPM1, YBX2, MIR4761, ARL13B, RHPN1-AS1, MIR10A, TROAP, PTPRH, C15orf62, ATP6AP1, PPP2R2D, PSMB9, CDC34, BAZ2A, KCNK5, QSOX2, VIM, PSMB8-AS1, GALR3, PRSS27,
PHB2, HARS1, MIR3190, PEDS1, GPS2, ZNF436-AS1, CCNL1, CBX3, PEDS1-UBE2V1, CFB, ZNF276, HDAC6, MBLAC1, P2RY11, LINC01132, EMG1, LINC01841, ZNF436, LRRC24, GFY, ZP3, GDPD5, FRMD8, MIR330, MIR877,
H1-0, RNU6-511P
